Organism: Homo sapiens
Source: Harmonizome dataset ENCODE Histone Modification Site Profiles
Set type: histone modification site profile
Association: gene-histone modification site profile associations by modification of histone near gene in cell line
Measurement: histone DNA-binding by ChIP-seq

Genes (1794):
MIEF1 CPLX3 TAC4 PLCH2 FGF4 TMEM14A FAM81A WDR74 SLC23A3 APC2 CHP1 C6orf62 CA5B SMARCC2 SCARNA12 GPX2 SNORA64 MCM4 NCOA3 C3orf52 TAGLN2 MFF PTPRCAP RAB11FIP4 KAT6B
CTPS1 FAM131A UCKL1-AS1 SQSTM1 MIR643 STMN2 STT3B MSH3 RUSC1 MIR4730 MIR4667 KCNK13 LHX8 EPC2 SNORA51 LCNL1 INKA1 TMEM64 CDC37 CPTP STX4 AURKAP1 GABRA2 TTC9 CSKMT
CASTOR1 GRSF1 FAM24A UBE2G2 SCT A1BG-AS1 SLC13A3 RHOV TTC32 UBTD1 FBXL16 ZC3H18 NACAD KAT7 NCR2 MLF2 SUN1 AURKAIP1 GPR142 SPSB4 DDIT3 FCER2 AEN LOC339666 GFM2
SNRPD3 PCDH1 MIR21 SNORD25 PYGM LARGE1 TUB PSME1 STIP1 HCG18 ZNF252P SEMA3B MIR1181 TSLIG3B MIR4744 TIGAR MYL12A GINM1 GGA2 MYL12B MIR24-2 PSMC1 DQX1 PTPA CAMK2A
DKK2 FNDC3A TRADD CIC TUBB2B RPL10A CELF3 MINK1 IGF2BP1 LOC574538 ATG4B PMPCA FUOM HNRNPA1 ESYT2 FLJ45079 RHBG NAP1L4 ELMO3 GRPEL1 SNORD52 SNORD58B ARHGEF7 TRRAP TRPC4
HMG20A BPESC1 MLNR CAPZA1 KBTBD13 CNOT6L ADORA1 ABCA11P C9orf163 PODXL2 NASP MIR365A SP9 SNORD91A SNIP1 RAD23A WIF1 PITPNM1 LOC100129316 TBC1D20 TMEM260 HNRNPUL2 DPP3 TUBG1 PPP4C
SLC24A2 BCRP2 ZNF543 RPL27 BANF1 NEUROD1 TOGARAM1 JMJD7-PLA2G4B SPAG9 KCNN3 PRPF8 DNM2 ATP5F1B IZUMO1 SNORD26 GRAMD2A TCF20 NOC3L FGFBP1 ZNF263 YTHDF2 SF3B4 GRIK2 FXYD6 TM6SF2
NAXE MIR424 PWP2 GTPBP6 CLEC16A EHD4 TIGD3 SNORA61 AIF1L SNORA71B SNORD15B LGR5 XXYLT1 CEACAM6 GATA6 SLC52A2 TIGD2 SERTAD3 SNORD11 H2AC7 SOX1 SNORA70 CACUL1 ACTC1 MIR4420
RC3H2 LRRC59 WFDC6 ATOH1 RALB MIR4646 SBNO1 HS3ST6 MIR3136 PPTC7 DCUN1D2 LINC00523 CLK1 ZNF252P-AS1 ANK1 HECTD3 SNAP29 TNFAIP3 FBRS RHOB JMJD6 NUDC ZDHHC13 DDIT4 SNRPB2
CLIP1 RPS25 ENTPD6 SERPINE1 SKA3 RPS5 SNORD89 TSPAN4 SLC35A5 MINAR1 RIPOR2 FKRP ATP6V1G1 ALX1 MECP2 RABAC1 KDSR SLC36A2 RECQL4 LOC93622 GCAT WDR82 MIR3064 BORCS6 TUBGCP4
SUDS3 THRAP3 RPL36AL MLH1 ZBTB18 AHCTF1 NR2E1 ZNF324 RBM6 DACT3 PTDSS1 TFRC MIR3684 MBD2 COL6A2 RIBC1 TBC1D30 OR10P1 EPHA5 TMEM198 SHLD2 BAGE KLF14 ADGRG3 SLC1A2
RAB5C STX10 MIR550B1 FXYD6-FXYD2 PAX6 UNC119 RPS6KA4 ZNF841 RTCB DCD ILK SENP6 SARS2 PRKCD YJEFN3 SNORD55 SLC30A1 CYP1A1 SHISA3 XKR7 RASSF7 HNF1B PLEKHG4 SORBS3 RNASE1
BHLHE22 RPS15 SNORD1A C8B SLC32A1 PROSER3 WDR5 MIR7-3HG UGT1A3 ARHGAP22 DOC2B ATP6V0A2 FXR2 CCDC107 GABARAPL2 PNMA2 NDNF PALM2AKAP2 MIR3687-1 IPO8 ISL2 SLC5A1 KRTAP13-3 ARHGEF28 HS3ST2
SERPINA7 CYP19A1 SNORD59B GADD45B TARDBP PPM1G SNHG9 DDX52 IL40 VSTM4 MIR4450 C3orf36 LRIG2 TAF7 OCA2 UBE2B ERVK13-1 LRFN5 UBN2 EIF2S3 IMP3 EDN2 CYB5R3 BDNF ST8SIA5
ARRDC1 RAVER1 LRRC18 LRPPRC FBXL8 NCKAP5 SFRP2 OSR1 MIR3665 HECTD4 MIR124-1 GUCY1B2 CAPRIN2 KDELR2 BCAP31 RECQL UBAP2L GABRD TMEM181 RNPEPL1 ABHD12B RUFY2 RHPN2 MORC4 H1-0
ABCA7 NMNAT2 CHMP2B RAB5IF NSMAF KAT2B CACNA1C SH3BP1 LMTK1 CDC42EP3 PDYN CYCS ACR THAP12 NOP14-AS1 FEZF2 SYNGR1 PCBP1 MEX3D UBE2F-SCLY TBCC KCNA1 SPTY2D1 PLPPR2 CMTR2
SNORA3B PPARA TOX3 SMC1A DPYSL5 TM7SF2 SZT2 NPFFR1 GLE1 C14orf39 NELFB GPX8 AFG2B H2BC5 XKR8 NOLC1 DNMBP-AS1 SNORD86 OSBP FAM47E-STBD1 BICDL3P GALNT10 EIF1 SLA YLPM1
UGT1A1 STC1 COL2A1 DLX4 MIR96 TMEM151A IER3 SH3BGRL3 STK11 KIAA2013 ATP5F1D PHLDB1 CLASRP LDLRAD4 MIR3909 FERD3L SLC6A20 MIR4764 GANC GANAB MPPED1 ZNF749 KLHL28 DNASE1L2 CLN6
ACTR1B CCN1 GARIN2 MYC MSL1 GNA14 MDH2 PRELID1 UBR3 SLC6A7 KLC1 SNORD58C IGDCC4 ZFAS1 TRIM67 SNORD35A GLUD1 SNORD83B NYX INPP5K ATRN RASSF2 MIR761 AP3B2 CD63
GRIA2 ANGPTL4 SLBP SAMD3 PPP2R1B ARL5A PIP5K1B OSER1 ST3GAL5 SIX6 PAXX HBQ1 PRRT2 JUNB JUN MAP4K2 TBX2 ASB6 MAP1S ASMT TCF25 RIPK1 ACTB ST7L SNHG8
LOC100128531 SNORD58A MFRP FRMPD1 SPINDOC SNORA5C METAP1 CHSY1 HOTTIP ANAPC2 EPS15L1 SCARNA18 GLTP RPS19BP1 LIME1 HPD KITLG RAE1 FLVCR2 MAN1C1 PPDPF FOXD2 CPSF7 CCNG2 AMIGO2
SH2D7 WNT2 RRP8 SEC16A PAX2 SLAIN1 SNORD46 IDI1 SEPHS2 SNORA24 SNORD30 APOE RPS10 ZNHIT2 IFNW1 GRID1 INPP5J PHTF2 RNF170 MUC12 NEUROG3 RTL4 GMNN RNASEH2C GPR162
ENTR1 SNORA56 ATP5MJ RAB11FIP3 FHIP1A LY6E NFAM1 PIM2 CNGA2 UCN MIR4754 NEURL1 ANKHD1-EIF4EBP3 SLC25A33 DPYSL2 RTN2 ZMAT2 DNER CD207 SF3B5 IL13 GNG7 DESI1 ATP6V1F COPRS
LRCH4 GRIK1 C15orf40 LRRC14 CDRT4 TMEM123 ROR2 ARNT2 MT3 ISY1-RAB43 PTCD1 LOC100286922 BTG1 HCG26 MICALL1 RAD54L2 SCAMP3 KRT8 SREBF1 RAB24 PVALEF TEF PREB LAPTM5 TWNK
MIR4521 SLCO4A1 USP19 MAPRE1 NXPH1 TBX20 SLC22A17 SNORD50B ZNRF1 FADS2 SNORA27 MCTP1 ZNF652 PIPOX CNOT1 MIR1539 HTR1A GGCT H4C13 CPXM1 CITED4 SNORD121B SNX16 TMEM179B CIZ1
THY1 MIR133B MRPL17 SRP68 CLTA MIR186 IL11RA SLC4A8 RAX SNORD22 TCF15 SNORA62 SRSF9 GLDN TATDN1 ILF3 HSD17B3 EFR3B AHNAK2 KRABD3 ARFRP1 TRAPPC4 SNORD27 RPS28 PSMD3
NIFK SAT1 GART SCAF4 QRFP NAA15 CDK12 TGM5 CD70 RPS2 TIMM13 SNORA44 NOPCHAP1 MIR4252 WDR59 DGKD NEFH DGCR2 ARF6 PLEKHG2 MAB21L4 SNORD99 ZNFX1 UBASH3A CEP95
PIN1 MIR2116 SF3B1 SSTR2 KCNJ18 KIF26A GOLT1B GEMIN5 NDUFS1 C1QTNF5 SNORD48 SNORA63 BTF3 TAS1R3 TIMM10B DGCR5 EGR1 TMEM87A MEF2A TPP2 LINC00229 NDRG4 RASL10B PLEKHM2 PUM2
SNORA50A SCARNA9L INPP5E SNORA71A SUMO1 PABIR1 LOC100132891 KAT5 NEFL PTGER1 ARF3 MIR3609 RHBDD2 GPR88 IRF8 PSMA1 MIR23AHG MIB2 MIR4295 NOP14 TWF1 PLEKHG5 CDC20 SNORD34 KLK4
SNORA81 GTPBP1 PABPC1L BAGE5 WDR27 PTPRA NEUROG2 CAMK2N1 TCFL5 PACC1 PPP3CA UBC MMS19 MIR199A1 SNAI2 MIRLET7F1 BEST2 TSSK4 GNPAT MIR1226 DGKZ RMRP IL3 H2BC7 GABPB1
M6PR MIR188 ZHX3 PLXNA4 PPP1R15A ZFTA DAPP1 YBX2 PPIA SNORD10 PRSS23 CPZ MRPL57 LGI1 EIF4E1B EPM2AIP1 FCER1G OLFML1 ZNF394 TRIOBP SNORD23 ZNHIT6 H3C11 TRMT2A TCF24
TLE1 CPNE4 SMARCA5 NOTCH3 PPP1CA STK38 SHC1 MIRLET7G PAX5 CENPN CDK5RAP1 DIPK1B C20orf204 IST1 TMEM182 NAGK LIN28A BTF3L4 TESC SNHG32 KATNIP SON CALR SNORD12B TRAPPC10
BCLAF3 CHAT SYT6 SEC14L2 MED17 THBS4 OR1L3 MIR532 RBBP8NL XRCC6 HOTAIRM1 TBC1D10B FAAP100 HBA1 CERS1 RAPGEFL1 AP3M1 IK SMG7-AS1 TMED2 GPRIN1 PSMD9 MIR296 SKOR1 ENTREP2
BMP1 NKAIN1 DVL2 NRG2 BZW2 MLLT10P1 PALM3 HRH2 MIR4441 SYNGR3 PSMA7 GARNL3 NOVA2 SOX10 RPL39 UBA1 A1BG PGBD5 INSL4 MIR3160-1 CAMSAP3 MEMO1 KCNB1 UBE2W CKS1B
NKX2-2 MRGPRX1 MYH11 BIVM-ERCC5 FGF1 TREX1 MIF TDRD10 MIR5047 SHARPIN NDUFC1 HAPLN2 ETV3 LINC02716 LHX5 UNC50 SMIM29 SSNA1 ASB16-AS1 RYBP RIOX1 SNORD37 IGDCC3 SDHAF2 SNORD88A
ATP2C2 SARNP FNTA KDM5A GRIN1 SLC27A3 BUB1B MIR1237 EIF1AD ABO FOS MIR1282 MIR937 NBPF1 YOD1 LOC100129518 MMGT1 GNLY CPLX1 DDAH2 NDUFB9 ZFR BSPRY GAL LRRC38
VSTM2A IL10RB FGFR1OP2 METTL23 SH3GL1 SLC50A1 MIR638 RNF4 NME4 GTF3C1 ATG3 PROB1 NHERF2 STAT3 MIR4299 DPF2 HRCT1 NRBP1 ACAT2 SUSD3 USP39 BMP7 GGTA1P DACH1 SNORD138
SLC25A5 TEX261 RPS6KB1 TMSB10 IMPDH2 ROBO3 KRTAP5-5 H2AC8 PSMC4 TOR1AIP2 ADSS2 CNIH4 HLA-E MIR611 EHD1 CFAP57 SLC30A9 RAB11B GNG8 TRIM36 SNORD28 IL10RA ZNF782 MIR124-2 CALY
UBE2J2 CCNG1 SNORA4 QPCTL TMEM185B SLC9D1 CLPTM1 ITGA6 LTF SCRT1 APPL1 TMEM81 GATA2 NOL4 PI4K2B CHAC1 ADAMTS1 EMID1 ZBED2 TBCK RPRD1A COX19 DHFR SNORD5 MAF1
RPP14 CHST13 PACS1 AQP11 COCH EAF1 DDX55 PRM3 ANKHD1 NOP16 SNORA37 IRF3 PSMA5 HOOK3 DAPK3 VGF SLC39A13 GRK4 SLC22A23 POLR3H CFAP20 FAM50A TRPC5 TSTD1 MIR298
NXT1 LOC100335030 YTHDF1 BBLN UQCC6 SUCO RNF169 AOC2 NAB2 SCGB2A2 GGA3 TMF1 SNORD19B INTS11 FSTL3 KCNG4 IQCK FGFR1 CROCCP2 GIGYF1 CMTM6 DCAF16 IGFL4 CAGE1 SNORA72
IER2 FAM43A KANSL2 ZNF445 H2BC4 FTL MPLKIP SLC26A10P PRTG SNORD111B SNORD12C LSMEM1 GTPBP4 GALNT15 TNFRSF25 SNORD21 BAZ1B MMP11 OTP H3C4 CLDN14 SNORD97 GTF2B LTAP1 RMND5B
RPS26 SNORD57 DYNLRB1 RAB40C IGFBPL1 PRKAR2A MED8 PTGDR LHFPL5 ZNF385A ATG101 TSACC MPZL2 PHF10 CPD DPP8 SNCB NUDT15 MT2A STAT1 SLC25A5-AS1 SH3GL2 PLEKHB2 PPP1R15B MYT1
WT1 SNORD33 FAM110C GARIN5A RPF1 KIAA0319 MARS2 CCN2 NFKBIE DCUN1D1 SPON1 EPX NOM1 CDH2 UBB FN3KRP ROCK1P1 SNORD73A MIR4531 METRN SNORD83A BUB3 ANKRD2 ZNF609 MIR4801
SERPINA10 LOC155060 EVC LRCH2 WWC2-AS2 SELENOK MIR27A AKAP9 RCOR1 ARPC1A ATP13A1 SCN5A VWC2L ESAM PALD1 SHISA7 VTCN1 SSH1 CLPSL1 ABCF3 ARMC5 MIR3679 FBXL6 UBE2V1 GFRA3
ATP13A2 MIR4285 ZSCAN29 VDAC3 SGPP2 MIR3146 RNF38 PRKDC MIR4258 MYO5A KRT15 MPP2 LRP6 FSAF1 MIR4793 EMP1 OIP5 CAMK2B RPS10-NUDT3 USP43 RBM4 UBA52 CRNN MIR203B MRPL43
ACTR1A MIR130A GUCY1A2 LOC100506548 TEX10 ING5 MIR324 TET3 SLC22A7 MAB21L1 CRACR2B WAPL TUBB4B CLTCL1 EDIL3 ARHGEF12 METTL6 VCL ZNF544 LOC400620 SLC75A1 WNK4 BMP6 NPFF RPS20
HDAC10 PSMA2 CNOT7 ZNF264 SNORA3A BPNT2 COXFA4 GRID2 LRRC32 DISC1 WT1-AS UQCRH CUTA KAT8 MITD1 NOP2 ZFP36L2 CNEP1R1 MIR4689 TIFAB DNAJC30 PGBP ADGRG5 STAT6 PDGFRB
AP2S1 SNAPC2 VPS4A RSRP1 ERVFRD-1 ARL4D GPAA1 SNORD88B C9orf78 P2RY11 GALNT12 CPLX2 PTGES RPL34 ZBTB7C SNORD87 ALOXE3 UBE2S MIR624 ISY1 SLC18A3 DDX5 MIR4657 ORC2 TMEM245
PLAC4 B3GALT4 MTCL2 EPHB3 NXF1 DHCR7 MIR4426 CKAP4 LOC400548 SCARNA4 CSRP2 ASTL PERM1 SNORA33 RPL14 C3orf70 CHRDL1 ADK HAL APLP1 MTERF3 SFN RPS21 NCOA5 ASCL2
CSRNP2 LOC100630918 SNORD38A BDP1 SCARNA15 CBX5 CRYBA2 SIX2 NFRKB DAB1 HUNK UVRAG SNORA15 PINK1 GPR146 PJA1 H1-4 NPAS4 FGF17 ARFIP2 RPL6 MIRLET7A1 SNHG5 CSF3R S100A6
LITAF TGFBI HOXA13 TOMM20 TESK1 SIM2 MBD3 SNORD119 ORC5 RBL2 SCAMP2 MIR4745 PRUNE2 TXNDC17 ATXN7L1 ADCYAP1 RARS1 AQP5 MATN1 MIR3160-2 NUP58 SNORA14B PNPLA5 SLC25A1 LINC03122
SNORD19 CD247 ELAVL2 OR2K2 PAQR7 ING3 ACBD3 CEP192 HEY2 ELOF1 MAT2A SNORD4A DDX6 RAI2 COA5 SERINC3 USP45 LINC02693 NDUFA2 MIR4672 MIR1248 MIR1304 BSX ATG16L1 INSM2
RIC3 MIR4469 TRIM41 NSA2 PI4K2A STK40 GRP SNORD4B GSC MEGF11 FBXO24 EN2 MIR4638 FLT3 SOWAHB USP36 MIR550A1 TMEM266 UBE2F FER1L6-AS1 MIR4713 PHOX2B PI4KA MAP3K11 PHLDA1
POLDIP3 SNORA68 MIR4530 DPM2 TBC1D3 TIGD1 SEZ6L LOC100190940 HSPA5 MYBPH SFTPB PCNA-AS1 ZACN EME1 ZFP36 FBXO3 TRMT10C H4C2 MIR503 MIR4648 SLC6A2 RIOK1 WWC2 UTP3 EMC10
RBBP5 PIP4K2C UROD SMG7 SDHAF1 C2CD4A ANKRD17 GPR83 CYP11B2 CSRNP1 PDCD5 FICD LINC00261 MIR3648-1 HNRNPUL2-BSCL2 PDPK1 APLP2 SNORD59A MIR4684 REEP4 ONECUT1 USP34 SNORD31 OSBPL1A CORIN
SMC5 ZNF57 IRS4 HCN2 EIF4E2 ABITRAM MSX1 POLR2L SUMO2 BLTP2 CHML GDAP1L1 CHERP BAGE3 RTN3 ECI1 SNORA69 LINC00092 SLED1 SNORD50A PURA RANBP1 GIPC1 GUCY2F MIR4266
RDH11 SNX22 STX5 MDP1 TXNDC12 MRFAP1 PIP4P1 SNORD38B PHLDB3 EPHB1 SNORA13 RFLNA CPXM2 MIR4769 TUBA1B SNRPD2 SEZ6 CDKN1B ASXL1 METTL14 PACSIN2 RABEP1 SNORD35B PLK5 PRDM6
ACTR2 ANKMY2 DMPK DCAF10 SNORA5B SUGCT ADGRL2 ACER3 PRDM14 ZGPAT MIR1976 TBC1D8B ENTREP3 THUMPD1 BCAM DBI SNORA18 KIAA0232 GDF1 KRTAP19-4 MRPS18A LOC100130705 ILDR2 MADD MIR3655
GFRA2 GABPB1-IT1 SNORD117 SHBG NCAPG RCAN2 TNFRSF21 SNORD102 FOXI1 PNRC2 SEMA6D OR13J1 RPS16 TSPEAR FLCN SNORA67 NFIL3 WDR6 SNORD1B GBA2 PAX6-AS1 RAPH1 PDE3B UQCRFS1 ST14
KRTAP12-1 ATP6V1C2 MIR4467 CALCA MIR4700 SHISA2 SLC19A2 C21orf91 DNAJB12 HACL2 ARHGEF18 LRP2 CRAT TSPAN11 CCNQ MIR4746 EDEM1 WDR36 H3-3B LSMEM2 MIR22 CCDC66 PSMB2 DND1 RALGAPB
MIR182 SLC46A2 SS18L1 TMEM60 C2CD2L UBE3A LOC100506804 TUBD1 LDLRAD1 C18orf32 SNORD82 PARP6 DNAJB3P MRPS7 CERKL HOXA1 DEXI CLDN2 CDC27 REXO1 MIR4281 LRRC41 CACNA1D NUMBL BAGE4
RSKR SNORA10 SLC51A SLITRK1 MGAT2 FTH1P3 GPHA2 MIR626 NTSR2 CYCSP52 BAGE2 STMN3 PGLYRP1 PCYT2 MGRN1 PDE8B PDS5A CLIP2 DEGS2 ACAN ZFHX4 ALG11 THAP4 SNORD32A MIR663A
SNORA16A PDE4A HTR2C MIR4287 LUC7L FGF9 CDC50A FARSA DYNLL1 MIR1537 CMKLR1 S100PBP BCL7B UBA5 RNF150 NIN MCCD1 CPSF4 LOC100129534 BBS2 DEK ATP8A2 H2BC8 MIR429 TNK2
WSCD1 PLCE1 GALNT1 LHFPL7 PER1 COL13A1 MECOM PLIN3 NDUFA7 ZNF587 SNORA55 SNORA57 SEPTIN3 SNORD54 FSCN1 NDUFB10 SNORD42A ZNF627 MIR4658 HMGN2 CFL1 FRMD3 FLT1 HPSE2 MIR663B
MKI67 ZNF639 DOCK9 BCL2L12 NUSAP1 EPN1 SNORA5A FKBP2 WDPCP CEMIP CNGA3 KANK4 OPRD1 MIR623 SNORA1 SNU13 ANKS6 ANKRD30BL GLP1R MIR802 FEN1 PEAK1 SNORD69 DDI2 INHBB
RASSF5 S100A2 DYNC1H1 RNPS1 TRIM71 MEF2B PRPH MRPS12 MSC COG3 PGP CHRM1 CTTN SNORD56 MIR4291 MACF1 RANGAP1 RTBDN ORMDL3 MIR23A SNORD100 LRFN2 JMJD7 MIR3656 SNAPC4
PROK2 GRIK5 FOXG1 LOC100126784 CCDC77 KRT18 BRICD5 MTFP1 DEDD2 GUCD1 TMEM174 DUSP1 EPB41L4A-AS1 ATP6V0A1 LINC00469 KIAA0513 SHE LY6E-DT VPS37A WNK1 NSD3 STYXL1 INTS13 HSF4 SNORD1C
C10orf105 CHPF OBSCN EBF1 CIMIP1 SMAD7 HRK TMEFF2 USP20 SNORD29 MIR205 HOXA9 TNFRSF10D MYRIP B3GAT2 C1QTNF4 BIRC2 ARL6IP1 MDH1 MIR183 UGT1A4 LOC646862 PTGER2 CDK5R2 CYFIP1
NEUROD6 TBC1D3F ECEL1 PCNX3 PI4KB TOMM40 KIAA0753 MED16 SNORA8 RETREG3 SNORA40 TMEM216 RABGAP1 TRIP6 TMEM258 FKBP1AP1 MRPL27 H2AC6 COL25A1 RTL8A BICDL1 NAA20 HAND1 PRKCZ MMP24
SNX25 DRD2 FBLL1 SYCE1L FGF18 FUBP1 SCAMP5 DDA1 CMC2 UQCRC2 FMR1-AS1 NPNT ELP1 OLIG2 NEUROG1 CLHC1 RPL29 MTHFD2 MYO9A DUSP3 MOB4 UTP11 MIR4762 SLF2 TMUB2
JAK1 CANT1 LRRC30 RGP1 MIR4526 ADGRA3 AMBRA1 DENND11 FFAR2 JPT1 C6orf120 CRYBA4 SQLE PRSS8 HNRNPA1P10 SNORA78 FGF3 SNORD91B MRPL32

Gene list: H4K20me1_keratinocyte_hg19_1
